# ATP biosynthetic process

Organism: Drosophila melanogaster
Source: Gene Ontology annotations
Aspect: biological process
Evidence codes: IBA biological aspect of ancestor

The chemical reactions and pathways resulting in the formation of ATP, adenosine 5'-triphosphate, a universally important coenzyme and enzyme regulator.

Genes annotated directly (1):
- Datp (Diadenosine tetraphosphatase): involved in, IBA

Further genes annotated to more specific terms (28):
ATPsynB ATPsynbeta ATPsynbetaL ATPsynC ATPsynCF6 ATPsynCF6L ATPsynD ATPsyndelta ATPsynE ATPsynepsilonL ATPsynF ATPsynG ATPsyngamma ATPsynGL ATPsynO blw CG15458 CG15459 CG17300 knon mt:ATPase6 mt:ATPase8 Neb-cGP SdhAL SdhBL
SdhCL SdhD sun

Identifier: GO:0006754
Synonyms: ATP anabolism; ATP biosynthesis; ATP formation; ATP synthesis
Parent terms: is a nucleoside triphosphate biosynthetic process; is a purine ribonucleotide biosynthetic process; is a purine ribonucleoside triphosphate biosynthetic process; is a ATP metabolic process
Child terms with annotated genes: proton motive force-driven ATP synthesis (28)
